Organism: Homo sapiens
Source: miEAA, GO Annotations indirect mature

microRNAs (19):
hsa-miR-450b-5p, hsa-miR-518a-5p, hsa-let-7b-5p, hsa-miR-192-5p, hsa-miR-548aj-5p, hsa-miR-1468-3p, hsa-miR-548g-5p, hsa-miR-548aw, hsa-miR-335-5p, hsa-miR-215-5p, hsa-miR-548n, hsa-miR-548l, hsa-miR-548x-5p, hsa-miR-4771, hsa-miR-527, hsa-miR-548f-5p, hsa-miR-1-3p, hsa-let-7a-5p, hsa-miR-26b-5p

microRNA set: structural constituent of eye lens (GO:0005212)
